Transcription factor: IKZF5 (IKAROS family zinc finger 5)
Species: Homo sapiens
Database: ChEA3 tissue library, lymphatic
Content: genes co-expressed with the factor in samples of this tissue

Co-expressed genes (300):
SARAF, RNF19A, ZNF548, RP11-213G2.3, RBL2, TRAT1, LEPROTL1, P2RY10, MIS12, GPR171, ITK, CDKN1B, NAA16, TRMO, IRAK4, CCSER2, GPR183, CCDC66, CLK1, CNOT6L, VCPKMT, PHF11, LPAR6, TNFSF8, MGAT4A,
CD28, HPCAL4, PBX4, EVI2A, LINS1, JMY, SRSF7, PIK3IP1, EMB, CBX3P2, PYHIN1, SLAMF6, KANSL3, CASP8, ZBTB2, PRPF38B, ELF1, TSPYL2, PPP2R5C, YPEL5, ZNF655, RNF125, RASA2, CXCR4, GTF2B,
TC2N, HSD17B7P2, CYLD, STK38, ANKRA2, TNFAIP3, RP11-1094M14.8, CDC14A, TRGV10, GPRIN3, CDADC1, RAB39B, NDUFAF7, UBQLN2, SMNDC1, PPP1R15B, DCAF5, DIP2A, ZNF394, ZNF211, GATA3, CDC42SE1, GIMAP7, ZDHHC6, PTGER4,
RP13-93L13.1, KANSL2, PCNX2, WIPF1, TTC32, RP4-756H11.5, TMEM116, ITPRIPL1, ZAP70, TRAV14DV4, RORA, PBXIP1, USPL1, THEM4, UFM1, PPM1B, GMCL1, PRKCQ, CARD8, TRAV29DV5, SCML4, TRAV12-3, EMSY, CASS4, ZBTB14,
EZH1, C11orf21, WNT10B, ORMDL1, HECA, ZNF600, EDAR, ZBTB11, CGGBP1, GPBP1, CRYBG1, IL2, RAB8B, TRAF1, KAT2B, PLA2G6, GIMAP2, SPOCK2, BIRC3, FNBP4, RUNX3, ZMYM5, PIK3R1, TRAV4, ERMN,
CLEC2B, PIP4K2A, VAMP2, FBXO34, FGFR1OP2, DRC2, CCDC28A, PARP8, CDC42SE2, ZNF831, NLRP1, RCHY1, SNAI3, ACER1, EID3, NR2C1, LPIN2, RP11-686D22.10, PPP1R11, ICOS, IL7R, PDE4D, ARHGEF3, USP36, DENND1C,
RP11-62H7.2, SFMBT1, EML4, STXBP3, USP20, MBNL1, SFI1, SIGIRR, DEF6, CCNH, RBM11, IKZF1, KLHL32, NLRC3, EVI2B, DOK2, CD7, PIGA, BTN3A3, SKAP1, ADGRE5, SH3YL1, NMRK1, BTG3, JMJD7-PLA2G4B,
SOD1P3, SYTL3, CWC25, ZNF266, RP11-402J7.2, TAGAP, PCID2, GPR174, FBXO33, CBLB, C9orf78, HMGN4, CRTC2, TUBE1, GGNBP2, MSL3, ZBTB25, TRAV3, BICRAL, UBASH3A, U82671.8, TRIM62, ALG13, CEP120, FOXJ3,
LIN37, TRAF3IP3, NR4A2, SUPT7L, RP11-572P18.1, ZNF224, TESPA1, CTRL, ERCC5, PARP11, SGTB, VAMP4, DYNLT3, TNIK, PSTPIP1, RASSF5, PHF1, OSBPL7, ANKRD49, RASA3, CYTH1, HSPH1, RPL4P1, CD226, BMI1,
IST1, TPT1, SLC2A3, ALG6, C5orf58, RSRP1, RGL4, SAMD3, TRERF1, SH3GL1P1, TMEM71, FYN, TPP2, PPWD1, RPS12, ZDHHC20P1, RELA, BMAL1, PPP4R3A, SLC7A6, RABGAP1L, STX16, CCR4, ZNF331, POLG2,
GPR155, ARL4C, FXYD5, ZSCAN25, NXF1, BTN3A1, VPS39, SYNRG, BCAS2, SP2, SIRPG, PLCXD2, POLR1D, CCDC88C, ERN1, CACNA1I, MXI1, DUSP10, BIN2, PDE3B, SH2D2A, KDM2A, RBM25, SRSF5, MTRF1,
GVINP1, KDM3A, FOXN2, GLIPR1, TSC22D3, ENO2, RASSF1, CD69, GPR132, PRKXP1, SACM1L, ASTL, RSBN1, TLDC2, PTPN22, DENND2D, BTN2A1, GNA13, PTPRC, GIPR, FYB1, ANO9, TAB2, TRAV36DV7, STAT4
